Organism: Homo sapiens
Source: miEAA, GO Annotations indirect mature

microRNAs (117):
- hsa-let-7a-2-3p
- hsa-let-7g-3p
- hsa-miR-1233-5p
- hsa-miR-1260a
- hsa-miR-1260b
- hsa-miR-1273h-5p
- hsa-miR-1277-5p
- hsa-miR-151a-3p
- hsa-miR-1827
- hsa-miR-185-3p
- hsa-miR-186-3p
- hsa-miR-188-3p
- hsa-miR-190a-3p
- hsa-miR-1910-3p
- hsa-miR-19a-5p
- hsa-miR-19b-1-5p
- hsa-miR-19b-2-5p
- hsa-miR-203a-3p
- hsa-miR-2681-5p
- hsa-miR-26b-5p
- hsa-miR-28-5p
- hsa-miR-30b-3p
- hsa-miR-30c-1-3p
- hsa-miR-30c-2-3p
- hsa-miR-3125
- hsa-miR-3139
- hsa-miR-3150a-5p
- hsa-miR-3150b-5p
- hsa-miR-3156-3p
- hsa-miR-3163
- hsa-miR-3177-5p
- hsa-miR-324-5p
- hsa-miR-335-5p
- hsa-miR-33a-5p
- hsa-miR-340-5p
- hsa-miR-3680-3p
- hsa-miR-3689a-3p
- hsa-miR-3689b-3p
- hsa-miR-3689c
- hsa-miR-3916
- hsa-miR-3925-3p
- hsa-miR-3934-3p
- hsa-miR-3977
- hsa-miR-410-3p
- hsa-miR-4257
- hsa-miR-4283
- hsa-miR-4301
- hsa-miR-4328
- hsa-miR-4434
- hsa-miR-4489
- hsa-miR-4494
- hsa-miR-450b-5p
- hsa-miR-4516
- hsa-miR-4517
- hsa-miR-4695-3p
- hsa-miR-4733-5p
- hsa-miR-4771
- hsa-miR-4789-3p
- hsa-miR-4795-5p
- hsa-miR-4797-5p
- hsa-miR-501-5p
- hsa-miR-5011-5p
- hsa-miR-506-3p
- hsa-miR-507
- hsa-miR-511-3p
- hsa-miR-521
- hsa-miR-548a-5p
- hsa-miR-548ab
- hsa-miR-548ad-5p
- hsa-miR-548ae-5p
- hsa-miR-548ak
- hsa-miR-548am-5p
- hsa-miR-548ap-5p
- hsa-miR-548aq-5p
- hsa-miR-548ar-5p
- hsa-miR-548as-5p
- hsa-miR-548au-5p
- hsa-miR-548ay-5p
- hsa-miR-548b-5p
- hsa-miR-548bb-5p
- hsa-miR-548c-5p
- hsa-miR-548d-5p
- hsa-miR-548h-5p
- hsa-miR-548i
- hsa-miR-548j-5p
- hsa-miR-548o-5p
- hsa-miR-548w
- hsa-miR-548y
- hsa-miR-557
- hsa-miR-559
- hsa-miR-568
- hsa-miR-5703
- hsa-miR-574-5p
- hsa-miR-6083
- hsa-miR-615-3p
- hsa-miR-617
- hsa-miR-6505-3p
- hsa-miR-6511a-5p
- hsa-miR-6731-5p
- hsa-miR-6770-5p
- hsa-miR-6778-5p
- hsa-miR-6779-5p
- hsa-miR-6780a-5p
- hsa-miR-6788-5p
- hsa-miR-6826-5p
- hsa-miR-6847-5p
- hsa-miR-6859-5p
- hsa-miR-6867-5p
- hsa-miR-6878-5p
- hsa-miR-708-5p
- hsa-miR-744-5p
- hsa-miR-766-3p
- hsa-miR-767-3p
- hsa-miR-8085
- hsa-miR-8485
- hsa-miR-887-5p
- hsa-miR-940

microRNA set: negative regulation of insulin secretion involved in cellular response to glucose stimulus (GO:0061179)
